mRNA splice site selection
Homo sapiens, miEAA, miRPathDB GO Biological process mature

microRNAs (6):
- hsa-miR-1-3p
- hsa-miR-103a-3p
- hsa-miR-4720-3p
- hsa-miR-34c-3p
- hsa-miR-4804-3p
- hsa-miR-133b
